Relations of Homo sapiens BIN3-IT1 in curated interaction databases, through Pathway Commons

BIN3-IT1 interacts with APP (BioGRID) [PMID 21832049].